microRNA set: regulation of canonical Wnt signaling pathway
Species: Mus musculus
Database: miEAA, miRPathDB GO Biological process mature

microRNAs (2):
mmu-miR-291a-5p, mmu-miR-291b-5p
